Set: PUS7
Species: Homo sapiens
Database: Harmonizome dataset Pathway Commons Protein-Protein Interactions
Description: pseudouridylate synthase 7 (putative).  (NCBI Entrez Gene Database, 54517)
Link: http://www.ncbi.nlm.nih.gov/gene/54517
Set type: interacting protein
Association: protein-protein associations from low-throughput or high-throughput protein-protein interaction data
Measurement: association by data aggregation

Genes (514):
A1CF ABCF1 ABT1 ACLY ACOT9 ADD1 ADD3 AIMP1 AIMP2 AKAP8 ALKBH5 ALYREF AP2A1 APEX1 API5 ARHGEF2 ARRB1 ASCC3 ASF1A ASPH ATIC AUH BCLAF1 BUD23 BUD31
BYSL C19orf53 CALD1 CAMK2G CAPRIN1 CCAR1 CCDC124 CCT2 CCT3 CCT4 CCT5 CCT6A CCT7 CDC5L CELF2 CFAP410 CHCHD1 CIRBP CKAP5 CLPB CNP COBLL1 CPSF1 CPSF2 CPSF3
CPSF6 CPSF7 CSDE1 CSNK2B CSTF2 CTNND1 CWF19L1 DARS1 DAZAP1 DBR1 DDX1 DDX17 DDX18 DDX21 DDX39B DDX3X DDX3Y DDX42 DDX46 DDX47 DDX5 DDX54 DDX55 DDX6 DECR1
DECR2 DHRS2 DHX15 DHX16 DHX38 DHX8 DHX9 DIS3 DKC1 DNAH1 DNAJC9 DPY30 DPYSL2 DRG1 DTYMK DUS3L EEF1E1 EFTUD2 EHHADH EIF2S1 EIF2S2 EIF2S3 EIF3A EIF3B EIF3C
EIF3D EIF3E EIF3F EIF3G EIF3H EIF3I EIF3K EIF3L EIF3M EIF4A1 EIF4B EIF4E EIF4G1 EIF4H EIF5B ELAVL1 EMG1 EML4 EPB41L2 EPRS1 ERH ERI1 ESF1 EWSR1 EXOSC4
EXOSC5 EXOSC6 FARP1 FASTKD2 FBL FEN1 FHOD1 FIP1L1 FMR1 FN1 FUBP1 FUS FXR1 G3BP1 G3BP2 GAPDH GAR1 GEMIN5 GPKOW GRB7 GRWD1 GTF2B GTF2E1 GTF2E2 GTF2I
GTPBP1 GTPBP10 GUF1 H1-0 H1-10 H1-2 H1-4 H1-5 H3-3A H4C6 HADHB HARS1 HARS2 HDLBP HEXIM1 HEXIM2 HKDC1 HMGB1 HMGB2 HMGB3 HNF4A HNRNPA0 HNRNPA1 HNRNPA2B1 HNRNPA3
HNRNPAB HNRNPD HNRNPDL HNRNPF HNRNPH1 HNRNPH3 HNRNPK HNRNPL HNRNPLL HNRNPM HNRNPR HNRNPU HS2ST1 HSD17B4 HSDL2 HSPA1B HSPA4L HSPA8 HSPA9 HSPH1 IARS1 IDE IGF2BP1 IGF2BP2 IGF2BP3
IK ILF2 ILF3 IMP3 IMPDH2 KARS1 KCNAB2 KHDRBS1 KHSRP KPNA2 KPNB1 LAD1 LARP1 LARS1 LDHA LDHB LIG3 LONP1 LRPPRC LRRC47 LRRC59 LSM1 LSM14A LSM14B LSM2
LSM3 LSM6 LSM7 LUC7L LUC7L2 LUC7L3 LYZ MAP1S MAP4 MAP4K4 MARCKS MARCKSL1 MARS1 MATR3 MCC MCM3 MCM5 ME2 METTL1 MICU1 MOGS MPHOSPH10 MPO MRM1 MRPS12
MRPS9 MSH2 MSH6 MTDH MTHFD1 MTHFD1L MTREX MYBBP1A NAA38 NARS1 NARS2 NELFA NELFB NELFCD NELFE NFATC2IP NME1 NME2 NMT1 NOA1 NOB1 NOC4L NOLC1 NONO NOP56
NOP9 NPLOC4 NSRP1 NSUN2 NUCLEOLIN NUDT21 NXF1 P4HB PABPC1 PABPC4 PABPN1 PARP1 PBXIP1 PCBP1 PCBP2 PDF PECR PEG10 PEG3 PES1 PGD PIP4K2A PLK1 PLOD1 PNO1
POLD1 POLD2 POLD3 POLDIP3 POLR1C POLR2B POLR2C POLR2E POLR2H POLR3A POLR3C POLR3D POLRMT POP1 POP4 POP5 PPP1CA PPP1R10 PRKCI PRKDC PRMT1 PRP4K PRPF19 PRPF31 PRPF6
PRPF8 PRRC2A PSPC1 PTBP1 PTBP3 PUF60 PUS1 PUS7L QARS RARS1 RASAL3 RBM10 RBM12 RBM14 RBM15 RBM19 RBM22 RBM26 RBM27 RBM3 RBM39 RBM42 RBMX RCC1 RECQL
RFC1 RFC2 RFC3 RFC4 RFC5 RNMT RPL17 RPL22 RPL23 RPL23A RPL24 RPL26 RPL26L1 RPL27A RPL3 RPL31 RPL35 RPL36A RPL38 RPL5 RPL8 RPN1 RPP30 RPP38 RPS10
RPS11 RPS12 RPS13 RPS14 RPS15A RPS17 RPS18 RPS2 RPS23 RPS24 RPS25 RPS26 RPS27 RPS28 RPS29 RPS3 RPS3A RPS4X RPS4Y1 RPS4Y2 RPS6 RPS7 RPS8 RPS9 RRP12
RSL1D1 RTCA RTCB RTRAF RUVBL1 RXRB SART1 SCAF4 SDAD1 SERBP1 SF3A1 SF3A3 SF3B1 SF3B2 SF3B3 SF3B5 SFPQ SGPL1 SHMT2 SIRT1 SLIRP SMARCC1 SMU1 SMURF2 SND1
SNRNP200 SNRNP70 SNRPA SNRPA1 SNRPB2 SNRPC SNRPD1 SNRPD2 SNRPD3 SNRPE SPATS2L SREK1 SRP14 SRP9 SRPRA SRRT SRSF1 SRSF11 SRSF2 SRSF3 SRSF4 SRSF5 SRSF6 SRSF7 SRSF9
SSB SSBP1 STAT3 STRAP SUB1 SUMO2 SUPT4H1 SUPT5H SUPV3L1 SYNCRIP TAF15 TARDBP TARS2 TBL2 TCP1 TFAM TFB2M TFPI THRAP3 THUMPD1 TIA1 TIAL1 TJP1 TJP2 TMEM214
TOP1 TOX4 TRA2B TRIM25 TRIM28 TRMT112 TRMT2A TRMT6 TRMT61A TSLIG2 TSLIG3A TSLIG3B TSN TSR1 TUBA1C TUBB TXN U2AF1 U2AF2 U2SURP UBAP2L UBC UHRF1 USP10 USP39
USP7 VARS2 WDR74 XRCC1 XRCC5 XRCC6 XRN2 YTHDF2 YTHDF3 ZC3H15 ZC3H4 ZC3HAV1 ZNF787 ZRANB2
